NALUZOTAN
Homo sapiens, Probes & Drugs

Targets (7):
- SIGMAR1 (sigma receptor chaperone 1): biochemical pActivity 7.0
- HTR7 (5-hydroxytryptamine receptor 7): biochemical pActivity 6.16
- ADRA1D (adrenoceptor alpha 1D): cellular pActivity 5.8
- KCNH2 (potassium voltage-gated channel subfamily H member 2): biochemical pActivity 5.42; cellular pActivity 5.42
- ADRA1B (adrenoceptor alpha 1B): cellular pActivity 5.8
- HTR1A (5-hydroxytryptamine receptor 1A): agonist; biochemical pActivity 7.7; cellular pActivity 7.66; drug target
- ADRA1A (adrenoceptor alpha 1A): cellular pActivity 5.8
